single-stranded DNA helicase activity
Dictyostelium discoideum, Gene Ontology annotations

Catalysis of the reaction: ATP + H2O = ADP + phosphate, in the presence of single-stranded DNA; drives the unwinding of a DNA helix.

Identifier: GO:0017116
Synonyms: single-stranded DNA-dependent ATP-dependent DNA helicase activity; single-stranded DNA-dependent ATPase activity; ssDNA-dependent ATP-dependent DNA helicase activity; ssDNA-dependent ATPase activity
Parent terms: is a DNA helicase activity
Child terms with annotated genes: single-stranded 3'-5' DNA helicase activity (1)
Aspect: molecular function
Evidence codes: IBA biological aspect of ancestor; IEA electronic annotation; ISS sequence or structural similarity

Genes annotated directly (4):
- DDB_G0272158 (hypothetical protein): enables, IBA
- DDB_G0273139 (hypothetical protein): enables, ISS
- DDB_G0273611 (hypothetical protein): enables, ISS
- DDB_G0274777 (DEAD/DEAH box helicase domain-containing protein): enables, IEA

Genes annotated directly: contributes to, IBA (7):
mcm5, mcm2, mcm3, mcm7, mcm8, mcm9, mcm4

Further genes annotated to more specific terms (1):
mcm6
